Set: Dephosphorylation (GO:0016311)
Species: Homo sapiens
Database: Enrichr library GO Biological Process 2026
Set type: genes annotated to a Gene Ontology biological process
Resource: http://www.geneontology.org/

Genes (98):
- PDXP (pyridoxal phosphatase)
- DUSP12 (dual specificity phosphatase 12)
- DUSP13B (dual specificity phosphatase 13B)
- PTPN9 (protein tyrosine phosphatase non-receptor type 9)
- SSH1 (slingshot protein phosphatase 1)
- PLPP6 (phospholipid phosphatase 6)
- PTPRB (protein tyrosine phosphatase receptor type B)
- PTPN6 (protein tyrosine phosphatase non-receptor type 6)
- PTPN14 (protein tyrosine phosphatase non-receptor type 14)
- PTPRZ1 (protein tyrosine phosphatase receptor type Z1)
- PTPRT (protein tyrosine phosphatase receptor type T)
- SGPP2 (sphingosine-1-phosphate phosphatase 2)
- DUSP4 (dual specificity phosphatase 4)
- CTDNEP1 (CTD nuclear envelope phosphatase 1)
- PLPPR2 (phospholipid phosphatase related 2)
- PTPN21 (protein tyrosine phosphatase non-receptor type 21)
- ALPI (alkaline phosphatase, intestinal)
- MTM1 (myotubularin 1)
- PTPRS (protein tyrosine phosphatase receptor type S)
- FBXW11 (F-box and WD repeat domain containing 11)
- PLPP5 (phospholipid phosphatase 5)
- DUSP2 (dual specificity phosphatase 2)
- DUSP11 (dual specificity phosphatase 11)
- PLPPR1 (phospholipid phosphatase related 1)
- PTPRC (protein tyrosine phosphatase receptor type C)
- DUSP23 (dual specificity phosphatase 23)
- DUSP26 (dual specificity phosphatase 26)
- PLPP4 (phospholipid phosphatase 4)
- CDC14B (cell division cycle 14B)
- PPP1CC (protein phosphatase 1 catalytic subunit gamma)
- DUSP10 (dual specificity phosphatase 10)
- PPP3CC (protein phosphatase 3 catalytic subunit gamma)
- PLPPR5 (phospholipid phosphatase related 5)
- STK11 (serine/threonine kinase 11)
- PTPRN2 (protein tyrosine phosphatase receptor type N2)
- PPM1G (protein phosphatase, Mg2+/Mn2+ dependent 1G)
- PLPP3 (phospholipid phosphatase 3)
- PPP1CA (protein phosphatase 1 catalytic subunit alpha)
- DUSP3 (dual specificity phosphatase 3)
- PPM1B (protein phosphatase, Mg2+/Mn2+ dependent 1B)
- DAPP1 (dual adaptor of phosphotyrosine and 3-phosphoinositides 1)
- PPP3CA (protein phosphatase 3 catalytic subunit alpha)
- PLPPR4 (phospholipid phosphatase related 4)
- PPEF2 (protein phosphatase with EF-hand domain 2)
- DUSP13A (dual specificity phosphatase 13A)
- PTPN18 (protein tyrosine phosphatase non-receptor type 18)
- DUSP28 (dual specificity phosphatase 28)
- PTPRK (protein tyrosine phosphatase receptor type K)
- PTPN4 (protein tyrosine phosphatase non-receptor type 4)
- PPP2CA (protein phosphatase 2 catalytic subunit alpha)
- PLPP1 (phospholipid phosphatase 1)
- CTTNBP2NL (CTTNBP2 N-terminal like)
- PTPN12 (protein tyrosine phosphatase non-receptor type 12)
- CTDP1 (CTD phosphatase 1)
- PPM1D (protein phosphatase, Mg2+/Mn2+ dependent 1D)
- CTDSP2 (CTD small phosphatase 2)
- SBF1 (SET binding factor 1)
- PPM1A (protein phosphatase, Mg2+/Mn2+ dependent 1A)
- SDHAF2 (succinate dehydrogenase complex assembly factor 2)
- CTDSP1 (CTD small phosphatase 1)
- DUSP8 (dual specificity phosphatase 8)
- PTPN22 (protein tyrosine phosphatase non-receptor type 22)
- BTRC (beta-transducin repeat containing E3 ubiquitin protein ligase)
- MTMR3 (myotubularin related protein 3)
- PTPRE (protein tyrosine phosphatase receptor type E)
- PPP1R12A (protein phosphatase 1 regulatory subunit 12A)
- DUSP5 (dual specificity phosphatase 5)
- PPP3CB (protein phosphatase 3 catalytic subunit beta)
- PLPPR3 (phospholipid phosphatase related 3)
- TPTE (transmembrane phosphatase with tensin homology)
- EPHX2 (epoxide hydrolase 2)
- DUSP29 (dual specificity phosphatase 29)
- PPM1M (protein phosphatase, Mg2+/Mn2+ dependent 1M)
- PTPRU (protein tyrosine phosphatase receptor type U)
- PPP2CB (protein phosphatase 2 catalytic subunit beta)
- DUSP16 (dual specificity phosphatase 16)
- PTPN7 (protein tyrosine phosphatase non-receptor type 7)
- PPP2R3A (protein phosphatase 2 regulatory subunit B''alpha)
- SGPP1 (sphingosine-1-phosphate phosphatase 1)
- MTMR6 (myotubularin related protein 6)
- SSH2 (slingshot protein phosphatase 2)
- PPP2R2A (protein phosphatase 2 regulatory subunit Balpha)
- PPP1CB (protein phosphatase 1 catalytic subunit beta)
- DUSP15 (dual specificity phosphatase 15)
- PLPP2 (phospholipid phosphatase 2)
- PTEN (phosphatase and tensin homolog)
- PTPRR (protein tyrosine phosphatase receptor type R)
- PTPN13 (protein tyrosine phosphatase non-receptor type 13)
- PTPRH (protein tyrosine phosphatase receptor type H)
- DUSP9 (dual specificity phosphatase 9)
- MTMR7 (myotubularin related protein 7)
- EPM2A (EPM2A glucan phosphatase, laforin)
- PPP6C (protein phosphatase 6 catalytic subunit)
- THTPA (thiamine triphosphatase)
- DUSP18 (dual specificity phosphatase 18)
- PTPN5 (protein tyrosine phosphatase non-receptor type 5)
- PPP2R3B (protein phosphatase 2 regulatory subunit B''beta)
- NT5C (5', 3'-nucleotidase, cytosolic)
